Organism: Homo sapiens
Source: CellMarker 2.0
Tissue: Skin
Condition: normal

Marker genes (2):
- CD1C (CD1c molecule): experiment (PMID 34912121)
- LYZ (lysozyme): experiment (PMID 34912121)

Cell type: Mononuclear phagocyte, Skin
Cell Ontology: CL:0000113
Papers: Anatomically distinct fibroblast subsets determine skin autoimmune patterns. Nature 2021 (PMID 34912121)
